Organism: Gallus gallus
Source: Gene Ontology annotations
Aspect: biological process
Evidence codes: IEA electronic annotation

Genes annotated directly (1):
- TERT (telomerase reverse transcriptase): involved in, IEA

Further genes annotated to more specific terms (16):
DCLRE1B, DNA2, GINS1, LIG1, LIG3, MCM3, MCM4, MRE11, NBN, PCNA, POLA1, POLD3, POLE, POLE3, RAD50, RFC3

GO term: DNA strand elongation
The DNA metabolic process in which an existing DNA strand is extended by activities including the addition of nucleotides to the 3' end of the strand.
Identifier: GO:0022616
Parent terms: is a DNA metabolic process
Child terms with annotated genes: DNA strand elongation involved in DNA replication (12); telomeric 3' overhang formation (4)
